# PONESIMOD

Organism: Homo sapiens
Source: Probes & Drugs

Targets (4):
- S1PR1 (sphingosine-1-phosphate receptor 1): agonist; biochemical pActivity 8.04
- S1PR3 (sphingosine-1-phosphate receptor 3): agonist; biochemical pActivity 5.68
- S1PR4 (sphingosine-1-phosphate receptor 4): partial agonist; biochemical pActivity 5.71
- S1PR5 (sphingosine-1-phosphate receptor 5): partial agonist; biochemical pActivity 6.85
